Organism: Caenorhabditis elegans
Source: Alliance of Genome Resources disease annotations
Evidence codes: IEA electronic annotation

Associated genes (1):
- cox-5A (Cytochrome c oxidase subunit 5A, mitochondrial): implicated via orthology, IEA based on COX5A (Hsa)

Disease: mitochondrial complex IV deficiency nuclear type 20
A COX deficiency, benign infantile mitochondrial myopathy that has material basis in homozygous mutation in the COX5A gene on chromosome 15q24.2.
Identifier: DOID:0070505
Synonyms: COX5A-RELATED CONDITION; MC4DN20
Parent terms: is a autosomal recessive disease; is a COX deficiency, benign infantile mitochondrial myopathy
